Organism: Homo sapiens
Source: KEA3, PIPs library
Content: binding partners predicted by PIPs

Interacting proteins (13):
- JAK2 (Janus kinase 2)
- CCNE2 (cyclin E2)
- CDC25A (cell division cycle 25A)
- CKS1B (CDC28 protein kinase regulatory subunit 1B)
- POLA1 (DNA polymerase alpha 1, catalytic subunit)
- MCM7 (minichromosome maintenance complex component 7)
- CDC7 (cell division cycle 7)
- CDK4 (cyclin dependent kinase 4)
- PDGFRB (platelet derived growth factor receptor beta)
- MCM3 (minichromosome maintenance complex component 3)
- CCNB2 (cyclin B2)
- CDC6 (cell division cycle 6)
- MCM2 (minichromosome maintenance complex component 2)

Kinase: PLK4 (polo like kinase 4)
